# determination of digestive tract left/right asymmetry (GO:0071907)

Organism: Mus musculus
Source: miEAA, GO Annotations indirect mature

microRNAs (1):
mmu-miR-9-5p
